# telomere maintenance

Organism: Arabidopsis thaliana
Source: Gene Ontology annotations
Aspect: biological process
Evidence codes: IBA biological aspect of ancestor; IDA direct assay; IEA electronic annotation; IMP mutant phenotype; TAS traceable author statement

Any process that contributes to the maintenance of proper telomeric length and structure by affecting and monitoring the activity of telomeric proteins, the length of telomeric DNA and the replication and repair of the DNA. These processes includes those that shorten, lengthen, replicate and repair the telomeric DNA sequences.

Genes annotated directly (19):
- AT1G79950 (RAD3-like DNA-binding helicase protein): acts upstream of or within, IMP PMID:25516598
- AT2G04395 (Nucleic acid-binding, OB-fold-like protein): involved in, IEA
- AT3G48900 (single-stranded DNA endonuclease family protein): involved in, IMP PMID:26704385
- ATM (Serine/Threonine-kinase ATM-like protein): involved in, IEA
- AtPOT1a (Nucleic acid-binding, OB-fold-like protein): acts upstream of or within, IMP PMID:17627276 | involved in, IEA
- AtPOT1b (Nucleic acid-binding, OB-fold-like protein): involved in, IMP PMID:16107718; IEA
- ATR (Ataxia telangiectasia-mutated and RAD3-like protein): involved in, IBA
- CTC1 (conserved telomere maintenance component 1): acts upstream of or within, IMP PMID:19854131 | involved in, IEA
- KU70 (ATP-dependent DNA helicase 2 subunit Ku70-like protein): acts upstream of or within, TAS PMID:16396834; IDA PMID:25937286 | involved in, IEA; IBA
- KU80 (Ku80 family protein): acts upstream of or within, TAS PMID:16396834 | involved in, IEA; IBA
- MDO1 (telomere-capping, CST complex subunit): acts upstream of or within, IMP PMID:23572541
- MRE11 (DNA repair and meiosis protein (Mre11)): involved in, IBA
- MUS81 (Restriction endonuclease, type II-like superfamily protein): involved in, IMP PMID:26704385
- PLT1 (Integrase-type DNA-binding superfamily protein): acts upstream of or within, IDA PMID:25937286 | involved in, IBA
- PLT2 (Integrase-type DNA-binding superfamily protein): acts upstream of or within, IDA PMID:25937286 | involved in, IBA
- RAD50 (DNA repair-recombination protein (RAD50)): acts upstream of or within, IMP PMID:11172016 | involved in, IEA
- RAD51D (DNA repair RAD51-like protein): involved in, IBA
- TBP1: acts upstream of or within, TAS PMID:11513850
- TERT (telomerase reverse transcriptase): involved in, IDA PMID:21865176; IEA

Shown not to apply (2):
- ATLIG4 (DNA ligase IV): involved in, IMP PMID:17897968
- RECQ4A (DNA helicase (RECQl4A)): involved in, IMP PMID:16146519

Further genes annotated to more specific terms (11):
AT1G52950 AT2G05642 AT3G03920 AT4G19130 AT5G18180 RPA1A RPA70B RPA70C RPA70D STN1 XRCC3

Identifier: GO:0000723
Parent terms: is a DNA metabolic process; is a telomere organization
Child terms with annotated genes: telomere maintenance via recombination (2); telomere maintenance via telomere lengthening (13); telomere capping (4); telomere maintenance in response to DNA damage (2); telomeric loop disassembly (1); telomere maintenance via telomere trimming (1)
